nucleotide-excision repair (GO:0006289)
Saccharomyces cerevisiae, YeastEnrichr library GO Biological Process 2018

Set type: genes annotated to a Gene Ontology biological process

Genes (49):
ABF1, CDC9, DEF1, DNL4, DOT1, ELC1, HHT1, HHT2, HPR1, HRQ1, MEC3, PAF1, POL2, POL3, POL30, POL31, POL32, RAD1, RAD14, RAD16, RAD24, RAD26, RAD3, RAD33, RAD34,
RAD4, RAD7, RAD9, RFA1, RFA2, RFA3, RPB9, RPT4, RPT6, RTF1, SAC3, SEN1, SNF6, SSL1, SSL2, SUB2, TFB1, TFB2, TFB3, TFB4, TFB5, THO2, THP1, YRA1
